Gene list: rnf2
Organism: Homo sapiens
Source: Harmonizome dataset GeneRIF Biological Term Annotations
Set type: biological term
Association: gene-biological term associations from literature-supported statements describing functions of genes
Measurement: association by literature curation
ring finger protein 2. Polycomb group (PcG) of proteins form the multiprotein complexes that are important for the transcription repression of various genes involved in development and cell proliferation. The protein encoded by this gene is one of the PcG proteins. It has been shown to interact with, and suppress the activity of, transcription factor CP2 (TFCP2/CP2). Studies of the mouse counterpart suggested the involvement of this gene in the specification of anterior-posterior axis, as well as in cell proliferation in early development. This protein was also found to interact with huntingtin interacting protein 2 (HIP2), an ubiquitin-conjugating enzyme, and possess ubiquitin ligase activity. [provided by RefSeq, Jul 2008] (NCBI Entrez Gene Database, 6045)

Genes (5):
PHB1 PHB2 TFCP2 RNF2 TP53
